Organism: Dictyostelium discoideum
Source: Gene Ontology annotations
Aspect: biological process
Evidence codes: IBA biological aspect of ancestor; IEA electronic annotation

Genes annotated directly (3):
- gatA (glutamyl-tRNA amidotransferase A subunit): involved in, IBA; IEA
- gatB (glutamyl-tRNA amidotransferase B subunit): involved in, IBA; IEA
- gatC (glutamyl-tRNA amidotransferase C subunit): involved in, IEA

GO term: glutaminyl-tRNAGln biosynthesis via transamidation
A tRNA aminoacylation process in which glutaminyl-tRNAGln is formed by a tRNA-dependent two-step pathway. In the first step a non-discriminating glutamyl-tRNAGlx synthetase generates the misacylated L-glutamyl-tRNAGln species, and in the second step it is amidated to the correctly charged L-glutaminyl-tRNAGln by a glutamyl-tRNAGln amidotransferase.
Identifier: GO:0070681
Parent terms: is a tRNA aminoacylation
